GO term: purine ribonucleoside diphosphate metabolic process
Species: Pseudomonas aeruginosa PAO1
Database: Gene Ontology annotations
Description: The chemical reactions and pathways involving purine ribonucleoside diphosphate, a compound consisting of a purine base linked to a ribose sugar esterified with diphosphate on the sugar.
Identifier: GO:0009179
Synonyms: purine ribonucleoside diphosphate metabolism
Parent terms: is a purine nucleoside diphosphate metabolic process; is a ribonucleoside diphosphate metabolic process
Child terms with annotated genes: purine ribonucleoside diphosphate biosynthetic process (1); purine ribonucleoside diphosphate catabolic process (10); ADP metabolic process (10); GDP metabolic process (1)
Aspect: biological process
Evidence codes: IEA electronic annotation

Genes annotated directly (1):
- gmk (guanylate kinase): involved in, IEA

Further genes annotated to more specific terms (10):
glk, gap, fda, pykF, pgk, eno, pykA, pgi, pgm, tpiA
